Golgi-associated vesicle
Homo sapiens, Harmonizome dataset GO Cellular Component Annotations 2025

Any vesicle associated with the Golgi complex and involved in mediating transport within the Golgi or between the Golgi and other parts of the cell. (Gene Ontology, GO_0005798)

Link: http://amigo.geneontology.org/amigo/term/GO:0005798
Set type: cellular component
Association: gene-cellular component associations from curated gene annotations
Measurement: association by literature curation

Genes (49):
ADAM10, AP1G2, APP, ATP7A, BACE1, CFTR, CHIC2, CNGA2, CNGA4, CNGB1, COPB1, CSPG5, FURIN, GJA1, GOPC, GPHRA, IGF2R, ITM2B, LRRK2, MAP6, MAP6D1, OCRL, PI4KA, PKD1, RAB12,
RAB13, RAB14, RAB27B, RAB8A, RAB8B, RHOD, RHOQ, SCFD1, SPG21, SPPL2A, SPPL2B, SPPL2C, SPPL3, STEAP2, STK26, TGOLN2, TMED10, TMED2, TMED9, TYR, VMA22, VPS41, ZDHHC13, ZDHHC17
